# GO0031995 insulin like growth factor ii binding

Organism: Mus musculus
Source: miEAA, miRWalk GO mature

microRNAs (6):
- mmu-miR-136-5p
- mmu-miR-15a-5p
- mmu-miR-19b-3p
- mmu-miR-297a-5p
- mmu-miR-340-5p
- mmu-miR-34b-5p
